renovascular hypertension
Rattus norvegicus, Alliance of Genome Resources disease annotations

Hypertension due to RENAL ARTERY OBSTRUCTION or compression.

Identifier: DOID:1591
Synonyms: Goldblatt Hypertension; Goldblatt Syndrome; renal vascular hypertension
Parent terms: is a renal hypertension
Evidence codes: IDA direct assay; IEA electronic annotation; IEP expression pattern; IMP mutant phenotype

Associated genes (37):
- Cma1 (chymase 1): marker, IEP PMID:15869764
- Cxcl10 (C-X-C motif chemokine ligand 10): implicated, IDA PMID:17062848
- Pdgfa (platelet derived growth factor subunit A): marker, IEP PMID:17439406
- Gja1 (gap junction protein, alpha 1): marker, IEP PMID:11422751
- Ren (renin): marker via orthology, IEA based on REN (Hsa)
- Srsf1 (serine and arginine rich splicing factor 1): marker, IEP PMID:26619200
- Ccnd2 (cyclin D2): marker, IEP PMID:26300251
- Cxcr3 (C-X-C motif chemokine receptor 3): implicated, IDA PMID:17062848
- Lama2 (laminin subunit alpha 2): marker, IEP PMID:10773239
- Gja5 (gap junction protein, alpha 5): marker, IEP PMID:11422751
- Ace (angiotensin I converting enzyme): marker, IEP PMID:22342460 | implicated, IDA PMID:20630208
- Ptgs1 (prostaglandin-endoperoxide synthase 1): implicated, IMP PMID:17766473
- Eif4g2 (eukaryotic translation initiation factor 4, gamma 2): marker, IEP PMID:12708758
- Spp1 (secreted phosphoprotein 1): implicated, IDA PMID:12620700
- Nos1 (nitric oxide synthase 1): marker, IEP PMID:16788145
- Camk2d (calcium/calmodulin-dependent protein kinase II delta): marker, IEP PMID:26619200
- Dyrk1a (dual specificity tyrosine phosphorylation regulated kinase 1A): marker, IEP PMID:26619200
- Lcn2 (lipocalin 2): marker via orthology, IEA based on LCN2 (Hsa)
- Havcr1l1 (hepatitis A virus cellular receptor 1 like 1): marker via orthology, IEA based on HAVCR1 (Hsa)
- Agtr2 (angiotensin II receptor, type 2): implicated, IMP PMID:18158356; IDA PMID:21189405
- Timd2 (T-cell immunoglobulin and mucin domain containing 2): marker via orthology, IEA based on HAVCR1 (Hsa)
- Rela (RELA proto-oncogene, NF-kB subunit): marker, IEP PMID:18032469
- Ptger3 (prostaglandin E receptor 3): marker, IEP PMID:16788145
- Avpr1a (arginine vasopressin receptor 1A): marker, IEP PMID:15613739
- Slc9a1 (solute carrier family 9 member A1): marker, IEP PMID:12218313
- Adm (adrenomedullin): marker via orthology, IEA based on ADM (Hsa)
- Fn1 (fibronectin 1): implicated, IDA PMID:17324142
- Adrb1 (adrenoceptor beta 1): implicated, IMP PMID:17278011; IDA PMID:15592645
- Agtr1b (angiotensin II receptor, type 1b): marker, IEP PMID:9644212
- Agtr1a (angiotensin II receptor, type 1a): implicated, IMP PMID:16796846; IMP PMID:21326341 | marker, IEP PMID:9644212
- Hdac8 (histone deacetylase 8): marker, IEP PMID:27673327
- G6pd (glucose-6-phosphate dehydrogenase): marker, IEP PMID:22684021
- Prl (prolactin): marker, IEP PMID:17316702
- Slc9a3 (solute carrier family 9 member A3): marker, IEP PMID:12218313
- Mpo (myeloperoxidase): marker, IEP PMID:19549002
- Havcr1l2 (hepatitis A virus cellular receptor 1 like 2): marker via orthology, IEA based on HAVCR1 (Hsa)
- Havcr1 (hepatitis A virus cellular receptor 1): marker via orthology, IEA based on HAVCR1 (Hsa)
